Organism: Drosophila melanogaster
Source: Gene Ontology annotations
Aspect: biological process
Evidence codes: IEA electronic annotation; IGI genetic interaction; IMP mutant phenotype

Genes annotated directly (6):
- COX5A (Cytochrome c oxidase subunit 5A): involved in, IMP PMID:16326395
- CSN5 (COP9 signalosome subunit 5): involved in, IMP PMID:17251548
- mTor (mechanistic Target of rapamycin): involved in, IEA
- p53 (p53): involved in, IGI with COX5A PMID:16326395
- Skp2 (S-phase kinase-associated protein 2): involved in, IMP PMID:23552694
- SNF4Agamma (SNF4/AMP-activated protein kinase gamma subunit): involved in, IGI with COX5A PMID:16326395

Further genes annotated to more specific terms (73):
Abi, Alms1a, APC7, armi, barr, ben, bru1, Cap-D2, Cap-D3, Cap-G, Cap-H2, Cdc14, Cdc16, Cdc23, CG10738, CG15564, CG31612, CG9135, chif, ci, crol, Cul1, CycD, CycE, dap,
Delta, Dhc64C, dpn, E2f1, Fbxo42, fzr, glu, Gorab, Haspin, ida, Iml1, Invadolysin, Lis-1, lmgA, Mcm10, Mgtor, mi, mir-10404-1, mir-10404-2, mir-10404-3, mir-10404-4, mir-10404-5, Mms19, Moe, Myb,
N, narya, nenya, nopo, Nprl2, Ntan1, otu, png, PolE2, pzg, Rae1, sgg, SkpA, slmb, SMC2, ssp, stg, Su(H), SuUR, twe, vih, vilya, Wdr81

GO term: positive regulation of cell cycle
Any process that activates or increases the rate or extent of progression through the cell cycle.
Identifier: GO:0045787
Synonyms: positive regulation of cell cycle progression; positive regulation of progression through cell cycle; up regulation of progression through cell cycle; up-regulation of progression through cell cycle; upregulation of progression through cell cycle
Parent terms: is a positive regulation of cellular process; is a regulation of cell cycle
Regulates: positively regulates cell cycle
Child terms with annotated genes: positive regulation of mitotic cell cycle (37); positive regulation of meiotic cell cycle (6); positive regulation of cell cycle process (61)
